# RPS4B

Organism: Saccharomyces cerevisiae
Source: YeastEnrichr library PPI Hubs BioGRID 2018
Set type: interaction partners of the named gene

Genes (60):
ALE2, BCY1, BFR1, BRE5, BUD31, CDC28, CPR6, CRM1, CWH41, DHH1, DSN1, ENP1, ERV29, ESC1, FIN1, GIS2, GNP1, JEM1, KRR1, LSM1, LTV1, MLP2, NAB2, NAS6, NOC4,
NOP14, NOP58, PAB1, PAT1, PRP19, PUF2, PUF3, PWP2, RIO2, RLI1, RLP7, RPC82, RPF2, RPN1, RPN11, RPT5, RRP9, SAM50, SBP1, SCD6, SLF1, SMT3, SPB4, SRO9, SSB1,
SSB2, TMA64, UBC, UBP3, ULP2, UTP10, UTP22, UTP9, VAM6, YGR130C
